positive regulation of neurotransmitter transport
Homo sapiens, Harmonizome dataset GO Biological Process Annotations 2015

Any process that activates or increases the frequency, rate or extent of the directed movement of a neurotransmitter into, out of or within a cell, or between cells, by means of some agent such as a transporter or pore. (Gene Ontology, GO_0051590)

Link: http://amigo.geneontology.org/amigo/term/GO:0051590
Set type: biological process

Genes (15):
TACR2, DRD4, RAB3GAP1, STX1B, GPER1, UNC13A, RAB3B, STX1A, NLGN1, DTNBP1, UNC13B, DRD2, ASPNAT, SPHK1, SNCA
